Phenotype: normal actin cortical patch localization during mitosis
Species: Schizosaccharomyces pombe
Database: PomBase single-locus phenotype annotations
Description: A cellular process phenotype observed in the vegetative growth phase of the life cycle in which actin cortical patch localization is normal during mitosis.
Identifier: FYPO:0003028
Synonyms: normal actin cortical patch localisation during mitosis; normal actin cortical patch localization during mitosis during vegetative growth; normal actin cortical patch localization during mitotic nuclear division; normal actin patch localization during mitosis; normal F-actin patch localization during mitosis
Parent terms: is a normal actin cortical patch localization

Genes whose perturbation gives this phenotype (10):
- cdc11 (SIN component scaffold protein cdc11): cdc11-123 (amino_acid_mutation, Not assayed or wild type, microscopy) PMID:9649519
- cdc14 (SIN component Cdc14): cdc14-118 (amino_acid_mutation, Not assayed or wild type, microscopy) PMID:9649519
- cdc7 (serine/threonine protein kinase SIN pathway Cdc7): cdc7-24 (unknown, Not assayed or wild type, microscopy) PMID:9649519
- end4 (clathrin adaptor End4): end4delta (deletion, microscopy) PMID:15827087
- sep1 (DNA-binding forkhead transcription factor Sep1): sep1-1 (unknown, Not assayed or wild type, microscopy) PMID:10491317; sep1delta (deletion, microscopy) PMID:10491317
- sid1 (PAK-like GC kinase Sid1): sid1-239 (amino_acid_mutation, Not assayed or wild type, microscopy) PMID:9649519
- sid2 (serine/threonine protein kinase (NDR family) Sid2): sid2-250 (amino_acid_mutation, Not assayed or wild type, microscopy) PMID:9649519
- sid4 (SIN component scaffold protein Sid4): sid4-SA1 (amino_acid_mutation, Not assayed or wild type, microscopy) PMID:9649519
- spg1 (GTPase Spg1): spg1-106 (amino_acid_mutation, Not assayed or wild type, microscopy) PMID:9649519
- sts5 (Dis3L2-like 3'-5'-exoribonuclease): sts5-7 (unknown, Not assayed or wild type, microscopy) PMID:8886983
